GO0071141 smad protein complex
Mus musculus, miEAA, miRWalk GO mature

microRNAs (12):
mmu-miR-24-3p mmu-miR-324-3p mmu-miR-196a-5p mmu-miR-7b-5p mmu-miR-140-5p mmu-miR-122-5p mmu-miR-27b-3p mmu-miR-23b-3p mmu-miR-136-5p mmu-miR-15a-5p mmu-miR-455-3p mmu-miR-18a-5p
